anuria
Danio rerio, Alliance of Genome Resources disease annotations

Absence of urine formation. It is usually associated with complete bilateral ureteral (URETER) obstruction, complete lower urinary tract obstruction, or unilateral ureteral obstruction when a solitary kidney is present.

Identifier: DOID:2983
Synonyms: anurias; suppression of urinary secretion
Parent terms: is a kidney disease; is a Urination Disorders
Evidence codes: IEA electronic annotation

Associated genes (1):
- il1fma (interleukin-1 family member A): marker via orthology, IEA based on IL1RN (Hsa)
